Compound: DIETHYLENETRIAMINE
Species: Homo sapiens
Database: DSigDB
Evidence: Therapeutic Target Database

Inhibitor (4):
- CA6 (carbonic anhydrase 6)
- CA12 (carbonic anhydrase 12)
- CA9 (carbonic anhydrase 9)
- CA14 (carbonic anhydrase 14)
